GO term: B-type glycerophospholipase activity
Species: Homo sapiens
Database: Gene Ontology annotations
Description: A glycerophospholipase activity that cleaves both fatty acisd attached to the sn-1 and the sn-2 position of the glycerol group of a glycerophospholipid. Substrates include phosphatidylcholine and phosphatidylethanolamine.
Identifier: GO:0102545
Synonyms: B-type phospholipase activity; phosphatidyl phospholipase B activity; phospholipase B activity
Parent terms: is a glycerophospholipase activity; is a carboxylic ester hydrolase activity
Aspect: molecular function
Evidence codes: IDA direct assay

Genes annotated directly (1):
- PNPLA6 (patatin like domain 6, lysophospholipase): enables, IDA PMID:15044461
